PMC6592166-thnov09p4141s4.xlsx-LC034 Down 155 sigGenes log2TE-geneSymbol
Homo sapiens, Enrichr library Rummagene signatures

Study: PMC6592166
Set type: gene sets mined from supplementary tables of open-access papers
Resource: https://rummagene.com/

Labelled down (158):
AADAC, AASS, ABCA5, ABCB1, ABCB11, ABCB6, ABCC2, ACAD10, ACAD11, ACADM, ADAM28, ADAMTS13, ADGRA3, ADGRG6, ADPRM, AGMO, AKR1C1, AKR1C2, AKR1C3, AKR1C4, AMT, ANGPTL3, APOM, ATOSA, BHMT2,
BIN3, CCNH, CDK8, CDO1, CERS5, CFL2, CHD1L, CIDEB, CNN1, CTPS1, CUX2, CYB5D1, CYP2R1, CYP39A1, CYP4F3, DBT, DDX10, DEPDC5, DIO1, DIXDC1, DNAAF10, DPH1, EDNRA, ENTPD8, ERLIN1,
ESF1, ETFRF1, ETNK2, F10, F13B, FAHD2A, FAHD2B, FAIM, FMO4, FMO5, GBP4, GBP7, GCKR, GGH, GLS2, GPAM, GSTZ1, GTF2E2, HAAO, HP, HPR, HYPK, IWS1, KCNMA1, KGD4,
KLB, KMO, LCAT, LIN7A, LIN9, LRP2, LRSAM1, MAP1LC3A, MBD1, MBNL3, MED8, MRPS11, MST1, MST1L, MTX1, MUC13, NCAPH, NDC80, NDUFAF2, NECTIN3, NEK3, NEU3, NGEF, NRSN2, NSFL1C,
NUP35, ORC4, OTC, PANK3, PCK2, PDE3B, PEX3, PHKB, PIGV, PIK3R4, PMPCA, PNPLA3, POLD3, PPIL3, PPP5C, PROC, PRODH2, RELN, RETSAT, RHBDD1, RIDA, RIOK2, RMP64, RNF170, RUNDC3B,
SLC1A2, SLC25A15, SLC25A16, SLC30A10, SLC38A3, SLC3A1, SMC5, SMG5, SMOX, SPAST, SPPL2B, SUOX, SYT7, TBCE, TECR, TENM2, THAP4, TIMD4, TMEM86B, TMPRSS6, TTPA, TUBE1, UBE2K, UCHL5, UGT1A3,
UGT1A4, UGT1A5, UGT1A6, UGT3A1, UGT3A2, UPB1, VPS13A, WNK3
